Organism: Drosophila melanogaster
Source: Alliance of Genome Resources curated wild-type expression

Genes expressed here (7):
- pHCl-2 (pH-sensitive chloride channel 2): (third instar larval stage, in situ reporter) PMID:27172217
- Mip (Myoinhibiting peptide precursor): (third instar larval stage, immunohistochemistry) PMID:19319573
- for (foraging): (third instar larval stage, in situ reporter) PMID:30303018
- NPF (neuropeptide F): (third instar larval stage, in situ reporter) PMID:19319573
- Dh31 (Diuretic hormone 31): (third instar larval stage, immunohistochemistry) PMID:19319573
- dve (defective proventriculus): (third instar larval stage, in situ reporter) PMID:19319573
- Ae2 (Anion exchanger 2): (larval stage, immunohistochemistry) PMID:20573195

Structure: embryonic/larval midgut large flat cell
Large flat cell of the embryonic/larval lower middle midgut, located posteriorly to the copper cell region.
Identifier: FBbt:00110911
Synonyms: embryonic/larval LFC
Parent terms: is a larval midgut enterocyte; is a midgut large flat cell; part of embryonic/larval middle midgut
